# RUNX2 (RUNX family transcription factor 2)

Organism: Homo sapiens
Source: ChEA3 tissue library, pancreas
Content: genes co-expressed with the factor in samples of this tissue

Co-expressed genes (300):
LEF1, CASS4, TRDJ4, PRDM1, RP4-655L22.5, CEP112, FCHSD2, CMKLR1, AC136896.2, RP11-413N13.1, FLT3LG, PPP1R18, RP11-183E24.1, TBX5, RP11-185J20.2, TRAJ58, UACA, GATA1, GXYLT1P1, CTC-550B14.10, AFAP1L1, CDK15, KRTAP20-1, KRTAP6-2, OR2A20P,
RP11-82O2.2, TRHDE, SAMHD1, GPR15, TCF7, NFAM1, EVI2A, TRDC, SLC4A1, RP11-1037D22.1, XIRP2, IGLV7-35, BTN3A2, PIK3CD, PDE2A, TLR4, SP110, DEFB108D, RAC2, CHEK2P3, PRR5L, SYTL3, FABP5P4, RP11-75N20.2, ZEB2,
APOBEC3C, ZAP70, DOK2, NKAIN2, RP11-11L12.2, OR4N4, STK4, AP000567.27, RPS10P21, SMPX, LRCOL1, RP11-665E10.3, WNT16, DEFB108A, KIF21B, FNBP1, SWT1, C16orf54, KCNMB4, TNRC6C, CNTLN, OR11J5P, CPNE2, RP11-294C11.7, CTC-360J11.5,
AFF3, GPSM3, KRTAP22-2, APOBEC3D, RGS19, KRTAP19-11P, ABCC13, IGHVIII-20-2, KRTAP6-3, IFI16, OSCAR, RP11-528M18.3, TRIM38, PLEKHA2, RP11-200A13.3, TSPAN5, SH3KBP1, CRYBG1, CCR6, CNTRL, STK10, NF1P2, TTLL5, MAP3K3, NIN,
IRF4, RASA3, CAMK4, SLFN12, RPL35AP22, CTD-2197M16.1, CMAHP, RPS26P5, RP11-294C11.11, HK1, STATH, PAX5, CSN1S2AP, CCDC148, SLC26A10P, RBM20, APOBEC3G, MORF4L1P6, RASSF3, SNX20, PLAC8, ERBIN, ZKSCAN7P1, RP11-686D22.10, P2RY13,
LRRC4C, TRIM60P11Y, RP11-545E8.1, POC1B, PLEKHO2, NF1P9, IL16, FAM78A, AC171558.1, CCN3, RP11-810K23.9, RP1-249C1.1, OR4N3P, RP11-1236K1.11, NF1P1, ENPP3, XXBAC-BPGBPG34I8.2, RP11-144C9.1, DCLRE1C, ANKRD20A11P, SDAD1P4, CRLF3, ARHGDIB, CARD8, ANKRD26P3,
CCDC138, CTD-2233C11.3, CFP, PRR9, IRAK3, STK17B, CHCHD4P2, TRAJ46, RP11-810K23.10, AC103563.6, RPL7AP64, NFATC3, UBE2V1P11, TCAP, C11orf98P1, PAGE4, CSN2, FMR1, APBA2, DISC1, BTN3A3, SCML1, MTND5P40, MDFIC, MUCL1,
RP11-1094M14.8, APOL3, ARHGAP30, ANP32B, GS1-69O6.1, NTM, ARHGEF6, ATP5PDP2, TMEM114, LIX1, PIM1, RANBP9, BCL11B, FANCD2, RP11-546M4.1, ANXA2R, FMNL1, RP11-686D22.7, GIMAP2, RIPOR2, CEP128, STARD3, RP11-290L7.3, RUNX3, OR11K1P,
OR7E101P, FLI1, MOB3A, DKK3, RP11-665C14.1, HRH3, RP11-341G2.3, TPM3P8, CTD-2218K11.3, UCP1, CTNNBL1, ABLIM3, FGF3, STK38, RP11-32B5.1, RP11-315O8.1, GRIK4, BCL11A, LSP1, SELL, CALHM2, DEFB136, IGHVII-1-1, PRX, SEPTIN6,
DEF6, SLFN5, PRR27, RBL1, AR, LILRA5, SRGAP2B, TWIST2, NKD1, DOCK2, CTC-447K7.1, NCKAP1L, HNRNPDP2, TBC1D31, PKP4, RIN3, GAB3, YWHAZP3, NCF4, RIMS3, MYO1F, SIGLEC14, RAPGEF3, TRAJ11, OPRK1,
TRANK1, MPEG1, BNIP2, CSK, BTN2A2, JAML, GFI1, PPFIBP1, NOD2, COTL1, PIP4K2A, NHSL2, RPL6P2, TMEM71, RP11-175P19.2, TNIP3, CCDC170, TNFRSF1B, RP11-507K12.1, GMFG, DPF3, GON4L, SLC16A6, RP11-686D22.3, HOXC4,
WAS, APCDD1, PIK3CG, GNGT2, ERC2, DKK4, TRIM34, ASNSP6, KCNAB2, RBM38, OSBPL11, CTB-95D12.1, EBF1, FBXL13, MYO3B, HSPA12A, PIK3R5, RP11-928F19.3, CLEC2B, TRAV15, LRRC37A15P, RP4-673D20.6, TRIM21, SHOX2, SKAP2
